# PMC6962646-mmc2.xlsx-StemCell Genesets 2018-NANOG NANOG

Organism: Homo sapiens
Source: Enrichr library Rummagene transcription factors
Set type: gene sets mined from supplementary tables of open-access papers
Resource: https://rummagene.com/

Genes (109):
ARL3, MNS1, CIITA, SNORC, GLDC, PYHIN1, PRSS57, MZB1, CCL23, PDK4, HOXD9, DCBLD2, HOXB3, KYAT3, CSRP2, SPTLC1, LRRTM1, GLIPR1, SUGP2, SYTL4, SELENOP, PREX2, LGALSL, IER3, CD2,
LINGO2, GPR174, RHBDL2, RANGAP1, BASP1, CD300A, FAM171B, BCL11A, NKX6-2, IPCEF1, PF4V1, DNTT, COQ8A, HMBS, BIVM, MSH6, CD79A, SLAMF1, EBF1, GAMT, THEMIS, BLM, STEAP1, NFIL3, ALOX5,
MECOM, CD53, CTSG, CD74, OLFM4, HOXA5, CLN5, P2RX5, CCL15, PIM1, LGALS1, MANF, STEAP1B, TXK, DGAT2, ARHGEF10L, DCAF12L1, SLC25A26, SP140L, SAR1B, SOX17, SERPINB8, CCNB2, CALN1, BHMT2,
RAB27B, PF4, CEACAM21, CYBB, GYPC, BAALC, DSC2, NTRK1, MNDA, MFAP3L, AP1S2, CLEC12B, HOXA6, TMCC2, KIF16B, ALAS1, SP140, FOXA1, ABCG4, ADGRG1, IGFBP4, BLK, CD79B, SAMD11, RHAG,
NEDD4L, STEAP3, RAPGEF6, IQGAP2, ITGAX, NKIRAS1, DCAF12L2, JMJD1C, CHIC1

Study: PMC6962646
